Pathway: Buclizine H1-Antihistamine Action
Species: Rattus norvegicus
Database: SMPDB, Enrichment Map gene sets
Identifier: SMP0058964
Note: members projected from human orthologs

Genes (7):
- Nfkb1 (nuclear factor kappa B subunit 1)
- Gnb1 (G protein subunit beta 1)
- Itpr1 (inositol 1,4,5-trisphosphate receptor, type 1)
- Hrh1 (histamine receptor H 1)
- Prkcb (protein kinase C, beta)
- Plcb1 (phospholipase C beta 1)
- Gnaq (G protein subunit alpha q)
